congenital muscular dystrophy due to LMNA mutation
Rattus norvegicus, Rat Genome Database disease ontology annotations

A congenital muscular dystrophy characterized by autosomal dominant inheritance that has material basis in heterozygous mutation in the LMNA gene on chromosome 1q22.

Identifier: DOID:0110640
Synonyms: congenital muscular dystrophy LMNA-related; L-CMD; Mdcl
Parent terms: is a congenital muscular dystrophy; is a autosomal dominant disease; is a Laminopathies
Evidence codes: ISO sequence orthology; ISS sequence or structural similarity

Genes annotated directly (1):
- Lmna (lamin A/C): ISO from CTD; ISO from OMIM; ISO from ClinVar PMID:10080180; 3 more
